# Notch signaling pathway

Organism: Danio rerio
Source: FishEnrichr library Phenotype GeneRIF
Set type: genes linked to the term through PubMed papers that mention both

Genes (10):
foxj1a her12 jag1b jag2b myd88 notch1a rnf152 tet2 tet3 wt1a
